ventricular cardiac muscle cell membrane repolarization
Danio rerio, ZFIN single-gene phenotypes, by affected structure or process

The process in which ions are transported across the plasma membrane of a ventricular cardiac muscle cell such that the membrane potential changes in the repolarizing direction, toward the steady state potential. For example, the repolarization during an action potential is from a positive membrane potential towards a negative resting potential.

Identifier: GO:0099625
Parent terms: is a cardiac muscle cell membrane repolarization
Child terms with annotated genes: membrane repolarization during ventricular cardiac muscle cell action potential (1)
Aspect: biological process

Genes whose perturbation gives this phenotype (1):
- tmem161b (transmembrane protein 161B): (delayed) tmem161b<uq4ks/uq4ks>; hu11688Tg ZDB-PUB-210220-2

Further genes annotated to more specific terms (1):
- kcnh6a (potassium voltage-gated channel subfamily H member 6a)
